Disease: myopathy, myofibrillar, 9, with early respiratory failure
Species: Homo sapiens
Database: GenCC gene-disease validity submissions
Identifier: MONDO:0011362

Genes (1):
- TTN (titin): moderate (autosomal dominant, Ambry Genetics); definitive (autosomal dominant, ClinGen) PMID:16949617 PMID:20551232; strong (autosomal dominant, Labcorp Genetics (formerly Invitae)) PMID:22577215 PMID:23486992; supportive (autosomal dominant, Orphanet) PMID:24575448
